Organism: Homo sapiens
Source: miEAA, miRTarBase mature

microRNAs (2):
hsa-miR-181a-5p, hsa-miR-221-3p

microRNA set: PCDHA7
